NRL (neural retina leucine zipper)
Homo sapiens, ChEA3 tissue library, urinary

Content: genes co-expressed with the factor in samples of this tissue

Co-expressed genes (300):
FRS3, KLHL26, NFKBIB, ABHD8, LRFN3, C19orf47, LIN7B, TP53TG5, MRPL4, PEX16, SCAMP4, AC024592.12, DDA1, PLAAT3, VPS4A, PIGS, PIN1, MED22, ABHD17AP3, ANKRD54, UQCC3, MAP1S, OGFOD3, PKN1, ANKRD9,
DMBX1, ALKBH4, RABL6, GNA11, SLC39A3, ASB6, FOXD4, AKT1S1, EMC10, EPN1, MRPL40, CTF1, RP1-303A1.1, TRAPPC5, DHRS11, TACO1, CLBA1, SAMD4B, FAM3A, DHRS7B, CTC-232P5.4, CCDC120, C19orf25, INPP5E, ARSF,
LRWD1, MIEF2, MARCHF9, ACTMAP, ADAT3, PIH1D2, GPANK1, MICOS13, DOHH, PNPLA1, CPTP, MCAT, RP11-174O3.1, EFNA2, OTP, SLC33A2, TPRN, ABCB8, SSU72, CPLANE2, PLD6, SNORC, TMEM129, MAF1, TUT1,
TSSK1A, TBXA2R, IVD, GRWD1, ZNF837, FAM174C, PDF, TMEM203, ALDH16A1, COQ5, TMUB2, OR1AB1P, WNT8B, SNX15, TBC1D10B, FGF22, SPACA4, FMC1, DNAAF8, COQ6, ZNF696, GPR137, POLR2E, IDNK, RP11-430G17.1,
TRAPPC4, ZNF213, AC068044.1, MRPS16, PAK4, DNAJC14, ZDHHC24, TMEM217, FBXW9, ENDOG, PPP1R27, TBL3, TOR1A, CLPP, UCK1, DYNC2I2, SLC35A4, TMEM143, PGAM1P12, G6PC3, TUBGCP2, RPAP1, C1orf122, MRPL38, CYC1,
NUDT19, RP11-567M21.3, MAGEB10, NDUFB4P8, ATG4D, SPACA9, FBXO43, ARFGAP2, CHLSN, AOC2, INTS11, PUS1, SH3GL1, ZNF784, DNAJC30, ZNF707, MEPCE, OPA3, HSCB, CICP23, ASB16, PIP5KL1, ATP5F1D, INTS5, SAMM50,
HSD17B1P1, MBD3, PRADC1, KIF18B, MAST1, MRPL49, CICP9, ARL2, MAEA, NUBP2, SHARPIN, AC007325.1, NPLOC4, SGTA, RFWD3, NELFB, CIAO3, TMUB1, ZNF524, FANCD2OS, LY6G5C, PAFAH2, SLC25A1, PIGO, MTG2,
KIAA2013, RP4-675G8.3, TIGD5, LRRC26, ABHD16B, SNX11, CSNK1D, TRAF3IP2, POMT2, CHID1, MYPOP, TEDC1, CTD-2547L16.3, CINP, MRPL34, PIGCP2, SPACA7, SLC35B1, DIABLO, ITPK1, RP11-365D23.2, BCL7B, OTUB1, HACL2, RP11-266I3.1,
OCEL1, RP11-606M12.1, IAPP, RP11-486A14.1, NBR2, MILR1, LYZL6, NDUFS8, OR8S1, GPAA1, FBXO6, GGN, ZNHIT1, VHLL, TRIM65, TUSC1, TBC1D17, AC009967.3, MAP2K2, PANO1, C8orf82, RPL14P1, ZNHIT2, GALR2, DAZAP1,
MIER2, PNLIPP1, ITGA2B, MYL10, WDR83, CNBD2, CICP22, TSSK6, ARSK, TECR, HEATR9, FAABTP, NIPA2P4, KRT8P29, SSNA1, RP11-449H3.1, BPNT1, PYCR3, SUMO2P6, KLF16, MRPL2, ADCK1, GPN2, DLK2, FUT2BP,
RPS12P28, WDR18, PRKN, CATSPERD, MED29, PSPH, FAM117A, PYCR2, GATD1, ANTKMT, KLHDC4, EPHA10, C19orf44, BORCS8-MEF2B, GP1BA, CASP7, HARS1, CHERP, PIERCE1, GTPBP3, FBXL15, RP5-859M6.1, AC110926.4, RPUSD3, MPND,
SWSAP1, NEURL2, ZC3H3, PROSER3, GATAD2A, C2orf80, DOCK8-AS1, UBIAD1, HMGB1P39, HSPE1P10, CTC-429P9.4, RPS18P13, KLK10, GNPTG, CC2D1A, FBXL9P, RP13-198D9.4, LRRC47, RP11-178C3.1, FRAT1, NAXE, AP3S2, CFAP184, RP11-468E2.6, TRMT61A
